Organism: Caenorhabditis elegans
Source: Alliance of Genome Resources disease annotations
Further genes annotated only to more specific terms: 763
Evidence codes: IEA electronic annotation

Associated genes (9):
- gpi-1 (Glucose-6-phosphate isomerase): implicated via orthology, IEA based on GPI (Hsa)
- lad-2 (Ig-like domain-containing protein;Neuroglian): implicated via orthology, IEA based on NRCAM (Hsa)
- mog-4 (putative pre-mRNA-splicing factor ATP-dependent RNA helicase mog-4): implicated via orthology, IEA based on DHX16 (Hsa)
- ocr-4 (Ion transport domain-containing protein): implicated via orthology, IEA based on TRPV4 (Hsa)
- osm-9 (Ion transport domain-containing protein): implicated via orthology, IEA based on TRPV4 (Hsa)
- rfc-4 (Replication factor C subunit 4): implicated via orthology, IEA based on RFC4 (Hsa)
- sax-7 (Fibronectin type-III domain-containing protein;Neuroglian): implicated via orthology, IEA based on NRCAM (Hsa)
- unc-43 (Calcium/calmodulin-dependent protein kinase II association-domain domain-containing protein;Calcium/calmodulin-dependent protein kinase type II): implicated via orthology, IEA based on CaMKII (Dme)
- Y82E9BR.18 (Nuclear export mediator factor NEMF): implicated via orthology, IEA based on Nemf (Mmu), RQC2 (Sce)

Disease: neuromuscular disease
A neuropathy that affect the nerves that control the voluntary muscles.
Identifier: DOID:440
Synonyms: neuromuscular diseases; NEUROMUSCULAR DISORDER
Parent terms: is a musculoskeletal system disease; is a neuropathy
Child terms with annotated genes: congenital hypomyelinating neuropathy (2); muscular disease (599); Charcot-Marie-Tooth disease (84); motor neuron disease (159); neuromuscular junction disease (41); chronic fatigue syndrome (12)
